3-Amino-2,3-dihydrobenzoic acid
Homo sapiens, DSigDB

Evidence: ChEMBL activity

Targets (1):
- TDP1 (tyrosyl-DNA phosphodiesterase 1): Potency 3981.1 nM; Potency 1122.0 nM
